microRNA set: sensory perception of pain (GO:0019233)
Species: Homo sapiens
Database: miEAA, GO Annotations indirect mature

microRNAs (164):
hsa-miR-455-3p, hsa-miR-4633-5p, hsa-miR-1-3p, hsa-miR-764, hsa-miR-6733-3p, hsa-miR-3124-3p, hsa-miR-106b-5p, hsa-miR-6516-5p, hsa-miR-548o-3p, hsa-miR-1200, hsa-miR-3167, hsa-miR-6788-5p, hsa-miR-4781-5p, hsa-miR-4319, hsa-miR-6134, hsa-miR-6851-5p, hsa-miR-335-5p, hsa-miR-16-5p, hsa-miR-6811-3p, hsa-let-7b-5p, hsa-miR-6847-5p, hsa-miR-146a-3p, hsa-miR-5008-3p, hsa-miR-6878-5p, hsa-miR-107,
hsa-miR-96-5p, hsa-miR-4743-3p, hsa-miR-6793-3p, hsa-miR-301a-5p, hsa-miR-2355-5p, hsa-miR-6731-5p, hsa-miR-150-5p, hsa-miR-3927-5p, hsa-miR-570-3p, hsa-let-7g-3p, hsa-miR-5696, hsa-miR-3126-5p, hsa-miR-324-5p, hsa-miR-186-3p, hsa-miR-134-5p, hsa-miR-514b-5p, hsa-let-7e-5p, hsa-miR-9500, hsa-miR-202-5p, hsa-miR-6875-5p, hsa-let-7g-5p, hsa-miR-4710, hsa-let-7d-5p, hsa-let-7i-5p, hsa-miR-4302,
hsa-miR-9-3p, hsa-miR-3192-5p, hsa-miR-744-3p, hsa-miR-7110-3p, hsa-miR-4652-3p, hsa-miR-4292, hsa-miR-4524b-3p, hsa-miR-4753-3p, hsa-miR-6778-3p, hsa-let-7c-5p, hsa-miR-665, hsa-miR-337-3p, hsa-miR-3921, hsa-miR-301b-5p, hsa-miR-124-3p, hsa-miR-202-3p, hsa-miR-98-5p, hsa-miR-532-3p, hsa-miR-377-5p, hsa-miR-30c-1-3p, hsa-miR-486-3p, hsa-miR-6737-3p, hsa-miR-6885-3p, hsa-miR-155-5p, hsa-miR-378a-5p,
hsa-miR-6786-3p, hsa-miR-26b-5p, hsa-miR-564, hsa-miR-6086, hsa-miR-145-5p, hsa-miR-4682, hsa-miR-7162-3p, hsa-miR-6833-3p, hsa-miR-30c-2-3p, hsa-miR-384, hsa-miR-7157-3p, hsa-miR-6809-3p, hsa-miR-6834-5p, hsa-miR-125b-5p, hsa-miR-216b-5p, hsa-miR-6880-3p, hsa-miR-103a-3p, hsa-miR-640, hsa-miR-627-3p, hsa-miR-544b, hsa-miR-6801-3p, hsa-miR-6133, hsa-miR-3689d, hsa-miR-7847-3p, hsa-miR-4768-5p,
hsa-miR-6775-3p, hsa-let-7a-5p, hsa-miR-6810-3p, hsa-miR-6845-3p, hsa-miR-6821-3p, hsa-miR-3191-5p, hsa-miR-520h, hsa-miR-618, hsa-miR-6790-3p, hsa-miR-6840-3p, hsa-miR-6514-3p, hsa-miR-6127, hsa-miR-1324, hsa-miR-4632-3p, hsa-miR-8085, hsa-miR-518a-5p, hsa-miR-876-5p, hsa-miR-4539, hsa-miR-4312, hsa-miR-214-5p, hsa-miR-1260b, hsa-miR-520d-5p, hsa-miR-520g-3p, hsa-miR-1291, hsa-miR-495-3p,
hsa-miR-6499-3p, hsa-miR-1323, hsa-miR-6888-5p, hsa-miR-548c-3p, hsa-miR-3685, hsa-miR-524-5p, hsa-miR-3934-5p, hsa-miR-4653-5p, hsa-miR-6130, hsa-miR-6791-5p, hsa-miR-4680-5p, hsa-miR-125a-5p, hsa-miR-331-3p, hsa-miR-130b-5p, hsa-miR-6880-5p, hsa-miR-4263, hsa-miR-6817-3p, hsa-miR-8485, hsa-miR-6729-3p, hsa-miR-4510, hsa-miR-218-1-3p, hsa-miR-6873-3p, hsa-miR-24-3p, hsa-miR-6873-5p, hsa-miR-532-5p,
hsa-miR-186-5p, hsa-miR-125a-3p, hsa-miR-4500, hsa-miR-6807-5p, hsa-miR-4458, hsa-miR-6129, hsa-miR-206, hsa-let-7f-5p, hsa-miR-7-5p, hsa-miR-4729, hsa-miR-3977, hsa-miR-2467-3p, hsa-miR-4324, hsa-miR-188-3p
